IDIOPATHIC DOWNBEAT NYSTAGMUS
Homo sapiens, Enrichr library GWAS Catalog 2025

Set type: genes mapped to variants associated with a trait
Resource: https://www.ebi.ac.uk/gwas

Genes (13):
ATP10B, DHFR, FGF14, FTMT, IDS, MAST4, MSH3, NAALADL2, REG1A, SH3TC1, SPATA19, SYNPR, TPPP
